Organism: Drosophila melanogaster
Source: FlyEnrichr library GO Biological Process GeneRIF Predicted zscore
Set type: genes predicted for the term from their co-expression with genes already linked to it

Genes (29):
- Hus1-like (Hus1-like)
- Max (Max)
- mnd (minidiscs)
- TM9SF4 (Transmembrane 9 superfamily protein member 4)
- net (net)
- HP4 (Heterochromatin protein 4)
- Ufm1 (Ubiquitin-fold modifier 1)
- EcR (Ecdysone receptor)
- Mocs2B (Molybdenum cofactor synthesis 2B)
- Toll-7 (Toll-7)
- Tmem18 (Transmembrane protein 18)
- bou (boudin)
- Camp (Cathelicidin-like antimicrobial protein)
- FRG1 (FSHD region gene 1)
- Bin1 (Bicoid interacting protein 1)
- Dcp-1 (Death caspase-1)
- holn1 (hole-in-one)
- Rtnl1 (Reticulon-like1)
- fzr (fizzy-related)
- Dref (DNA replication-related element factor)
- Yeti (yeti)
- Utx (Utx histone demethylase)
- nkd (naked cuticle)
- sqz (squeeze)
- fz (frizzled)
- dock (dreadlocks)
- Su(H) (Suppressor of Hairless)
- Pc (Polycomb)
- wol (wollknaeuel)

Set: sulfation (GO:0051923)
